Compound: PD227852
Species: Homo sapiens
Database: Probes & Drugs

Targets (9):
- MAPT (microtubule associated protein tau): biochemical pActivity 4.9
- TGR: biochemical pActivity 5.3
- FBXO3 (F-box protein 3): biochemical pActivity 4.85
- FFP: biochemical pActivity 4.7
- GAA (alpha glucosidase): biochemical pActivity 4.6
- ALDH1A1 (aldehyde dehydrogenase 1 family member A1): biochemical pActivity 4.45
- AMPC: biochemical pActivity 4.0
- SKA: biochemical pActivity 6.42
- POLB (DNA polymerase beta): biochemical pActivity 5.45
